Organism: Rattus norvegicus
Source: Rat Genome Database disease ontology annotations
Evidence codes: ISO sequence orthology

Genes annotated directly (52):
- Abcc9 (ATP binding cassette subfamily C member 9): ISO from ClinVar PMID:22608503
- Qars1 (glutaminyl-tRNA synthetase 1): ISO from ClinVar PMID:25741868
- Cep290 (centrosomal protein 290): ISO from ClinVar PMID:25741868
- Trpm4 (transient receptor potential cation channel, subfamily M, member 4): ISO from ClinVar PMID:21887725
- Cpt2 (carnitine palmitoyltransferase 2): ISO from ClinVar PMID:25741868
- Kmt5b (lysine methyltransferase 5B): ISO from ClinVar PMID:25741868
- Idua (alpha-L-iduronidase): ISO from ClinVar PMID:11735025
- Pcsk5 (proprotein convertase subtilisin/kexin type 5): ISO from CTD PMID:18519639
- Frem2 (FRAS1 related extracellular matrix 2): ISO from ClinVar PMID:25741868
- Fgfr1 (Fibroblast growth factor receptor 1): ISO PMID:21238647
- Gnptab (N-acetylglucosamine-1-phosphate transferase subunits alpha and beta): ISO from ClinVar PMID:25741868
- Ehmt1 (euchromatic histone lysine methyltransferase 1): ISO from ClinVar PMID:25741868
- Ski (Ski proto-oncogene): ISO from ClinVar PMID:23023332
- Mettl23 (methyltransferase 23, arginine): ISO from ClinVar PMID:25741868
- Grin2b (glutamate ionotropic receptor NMDA type subunit 2B): ISO from ClinVar PMID:25741868
- Ipo8 (importin 8): ISO from ClinVar PMID:25741868
- Abl1 (ABL proto-oncogene 1, non-receptor tyrosine kinase): ISO from ClinVar PMID:25741868
- Huwe1 (HECT, UBA and WWE domain containing E3 ubiquitin protein ligase 1): ISO from ClinVar PMID:25741868
- Rin2 (Ras and Rab interactor 2): ISO from ClinVar PMID:25741868
- Ltbp4 (latent transforming growth factor beta binding protein 4): ISO from ClinVar PMID:25741868
- Wwox (WW domain-containing oxidoreductase): ISO from ClinVar PMID:16199547
- Sos1 (SOS Ras/Rac guanine nucleotide exchange factor 1): ISO from ClinVar PMID:17143282
- Chd7 (chromodomain helicase DNA binding protein 7): ISO from ClinVar PMID:25741868
- Nsd1 (nuclear receptor binding SET domain protein 1): ISO from ClinVar PMID:25741868
- Kcna1 (potassium voltage-gated channel subfamily A member 1): ISO from ClinVar PMID:23349320
- Plod1 (procollagen-lysine, 2-oxoglutarate 5-dioxygenase 1): ISO from ClinVar PMID:25741868
- Col1a2 (collagen type I alpha 2 chain): ISO from ClinVar PMID:11288717
- Tgfb2 (transforming growth factor, beta 2): ISO from ClinVar PMID:22772368
- Kdm5b (lysine demethylase 5B): ISO from ClinVar PMID:25741868
- Tnxb (tenascin XB): ISO from ClinVar PMID:25741868
- Sox11 (SRY-box transcription factor 11): ISO from ClinVar PMID:25741868
- Slc2a10 (solute carrier family 2 member 10): ISO from ClinVar PMID:16550171
- Fbxl4 (F-box and leucine-rich repeat protein 4): ISO from ClinVar PMID:23993193
- Dnmt1 (DNA methyltransferase 1): ISO from ClinVar PMID:28492532
- Hbb-b1 (hemoglobin, beta adult major chain): ISO from ClinVar PMID:11830454
- Fgfr2 (fibroblast growth factor receptor 2): ISO PMID:21238647
- Setd5 (SET domain containing 5): ISO from ClinVar PMID:25741868
- Chrna7 (cholinergic receptor nicotinic alpha 7 subunit): ISO from CTD PMID:22473653
- Naa15 (N(alpha)-acetyltransferase 15, NatA auxiliary subunit): ISO from ClinVar PMID:25741868
- Mid1 (midline 1): ISO from ClinVar PMID:25741868
- Trps1 (transcriptional repressor GATA binding 1): ISO from ClinVar PMID:11112658
- Cc2d2a (coiled-coil and C2 domain containing 2A): ISO from ClinVar PMID:19574260
- Ocrl (OCRL, inositol polyphosphate-5-phosphatase): ISO from ClinVar PMID:21031565
- Ehmt2 (euchromatic histone lysine methyltransferase 2): ISO from ClinVar PMID:25741868
- Megf8 (multiple EGF-like-domains 8): ISO from ClinVar PMID:25741868
- Gli3 (GLI family zinc finger 3): ISO from ClinVar PMID:25741868
- Notch2 (notch receptor 2): ISO from ClinVar PMID:25741868
- Atn1 (atrophin 1): ISO from ClinVar PMID:30827498
- Utp20 (UTP20 small subunit processome component): ISO from ClinVar PMID:25741868
- Actl6a (actin-like 6A): ISO from ClinVar PMID:25741868
- Otogl (otogelin-like): ISO from ClinVar PMID:25741868
- Sall1 (spalt-like transcription factor 1): ISO from ClinVar PMID:28492532

Genes annotated directly: ISO from ClinVar (10):
- Aff2 (ALF transcription elongation factor 2)
- Brpf1 (bromodomain and PHD finger containing, 1)
- Cic (capicua transcriptional repressor)
- Fat4 (FAT atypical cadherin 4)
- Kmt2a (lysine methyltransferase 2A)
- mt-Co1 (cytochrome c oxidase I, mitochondrial)
- Pibf1 (progesterone immunomodulatory binding factor 1)
- Pik3ca (phosphatidylinositol-4,5-bisphosphate 3-kinase, catalytic subunit alpha)
- Sox9 (SRY-box transcription factor 9)
- Ube2a (ubiquitin-conjugating enzyme E2A)

Further genes annotated to more specific terms (6):
- Ccdc40 (coiled-coil domain 40 molecular ruler complex subunit)
- Hmgn2 (high mobility group nucleosomal binding domain 2)
- Mtor (mechanistic target of rapamycin kinase)
- Pik3r1 (phosphoinositide-3-kinase regulatory subunit 1)
- Pik3r2 (phosphoinositide-3-kinase regulatory subunit 2)
- Pitx2 (paired-like homeodomain 2)

Disease: umbilical hernia
A intestinal disease characterized by the protrusion by part of the intestine though an opening in the abdominal muscles.
Identifier: DOID:0060321
Synonyms: umbilical hernias
Parent terms: is a Infant, Newborn, Diseases; is a Ventral Hernia
Child terms with annotated genes: Axenfeld-Rieger syndrome type 1 (2); Smith-Kingsmore Syndrome (4)
